Phenotype: abolished ubiquitin ligase activity
Species: Schizosaccharomyces pombe
Database: PomBase single-locus phenotype annotations
Description: A molecular function phenotype in which ubiquitin ligase activity is absent.
Identifier: FYPO:0001913
Synonyms: abolished ubiquitin-protein ligase activity; ubiquitin ligase activity abolished
Parent terms: is a abolished catalytic activity; is a abnormal ubiquitin ligase activity

Genes whose perturbation gives this phenotype (5):
- dma1 (mitotic spindle checkpoint ubiquitin ligase Dma1): dma1-L241A,V245A (amino_acid_mutation, Not assayed or wild type, Enzyme assay data) PMID:22669973; dma1-F206A (amino_acid_mutation, Not assayed or wild type, Enzyme assay data) PMID:22669973
- dsc1 (ubiquitin-protein ligase E3): dsc1-I636D (amino_acid_mutation, Not assayed or wild type, Western blot assay) PMID:25918164; dsc1-C634A (amino_acid_mutation, Not assayed or wild type, Western blot assay) PMID:25918164; dsc1-L675D (amino_acid_mutation, Not assayed or wild type, Western blot assay) PMID:25918164; 1 more
- nse1 (Smc5-6 complex ubiquitin-protein ligase E3 subunit Nse1): nse1-R188E (amino_acid_mutation, Not assayed or wild type, Enzyme assay data) PMID:35011726
- uba1 (ubiquitin-activating enzyme E1): uba1-D537A (amino_acid_mutation, Not assayed or wild type, Enzyme assay data) PMID:28572513
- ubc11 (ubiquitin-conjugating enzyme E2-C Ubc11): ubc11-P93L (amino_acid_mutation, Not assayed or wild type, Enzyme assay data) PMID:23442800
